Stylosanthes humilis: curated Gene Ontology annotations
Source: UniProt-GOA
Evidence codes: ISS sequence or structural similarity

phenylalanine ammonia-lyase activity (molecular function, GO:0045548)
- PAL17.1 (Phenylalanine ammonia-lyase): enables, ISS
